Organism: Homo sapiens
Source: Harmonizome dataset GDSC Cell Line Gene Expression Profiles
Set type: cell line
Association: gene-cell line associations by differential expression of gene across cell lines
Measurement: gene expression by microarray

High expression (376):
HCFC1R1, ABL2, KRTAP4-7, ADAMTS2, FOLR3, GDI2, FJX1, DYSF, RRP8, ZNRD2, GRPEL1, CUTA, BPNT1, GFER, NPFFR1, DPF2, MAP1S, RPS27L, COL13A1, ARHGDIA, RASAL2, CCDC85B, FKBP15, VPS4A, MMP3,
PAGE1, THOC6, ANXA2P1, CACNA1B, RAB13, CES1P1, GPR132, ARL2, JRKL, HYI, NLE1, RPL36, SPHK1, PMCHL1, PFKP, CPNE7, NMT2, TIE1, MYH1, LCN1, CINP, FDXR, MMP1, NF2, TRMT1,
SEMA7A, CLDN14, BCKDK, SMURF2, NOTCH4, POM121, MED16, IMP4, ASB1, SORBS3, HHAT, TPI1, CFAP74, GET3, ARHGAP22, TCP11L1, LMAN1L, VPS11, CPA4, MSTO1, SNAPC2, MS4A2, GSTO1, OPRD1, HEMK1,
TAF10, TWF2, PTX3, FLJ21369, SLC25A3, SPP2, BABAM2, POLM, CRADD, RPL7A, SLC22A7, STIMATE, KRT81, HGS, SERPINE1, ESM1, FOSL1, TEX13A, TSGA10, GNPDA1, ADD1, CCDC86, NOC4L, COPS7A, MMP2,
HK3, TSSC4, SF3A2, PITPNA, GALE, TMEM158, EIF3D, VEGFB, TNIP2, TREX2, CDC42EP2, GLRA3, QTRT1, ALAS2, OCEL1, ASCL3, LTB4R2, LOC390998, PLEKHM1, RNH1, TRIO, GSPT1, TRIP6, POLR1G, IL1RAPL1,
PA2G4, SORCS3, MMP19, HOXB8, FEZ2, GAMT, GCNT4, OTOF, OPCML, TIAM2, SMG6, GADD45GIP1, KRT34, HTN1, ZNF672, EEF2, CARM1, PHF1, RARA, RBMY2FP, GJA3, AJAP1, PHLDA3, RCVRN, CLEC5A,
RAB11FIP5, HS1BP3, PIGQ, TCP10L3, RPS6KA4, NCR2, CERS2, PCLO, XAB2, DDB2, TMPRSS15, PTPRJ, SLC9A1, IL24, CLPP, SIGLEC5, S1PR2, ZDHHC24, PDE7B, GFM1, TIMM10, AMDHD2, PHF24, SPAG4, RPS10,
TXNRD2, KRT36, PLSCR3, EIF3L, TOLLIP, ADAMTS6, CES2, ADAM3A, FRMD4A, CRHBP, CYP2F1, MAGEA10, C9, PYCR3, HSD17B14, APOBEC3C, RUSC2, TAS2R3, POLR2E, PDPR, MAPKAP1, PLCB3, TLN2, EVI2A, DDX10,
MYO15A, WNT5B, ABCA1, TRIAP1, FSTL3, LIMK1, TUBA4B, SLC5A7, MSI1, ROBO4, KCNE2, CLEC1A, PARP11, LRFN3, ZBTB17, AP3D1, OLAH, WFDC8, GC, EIF1, ZPR1, LIPF, ZNF668, MGLL, ZNF408,
KANK3, TAOK2, HSPA8, SMS, NDUFA8, ZNF442, NPM1, ATP5ME, TONSL, TFE3, KIF26B, CCDC70, SERPINB7, PSG2, RFX1, TSSK2, KCNMA1, TMEM161A, GPD1, SLC10A3, GAGE7, GAGE3, EIF3G, NDOR1, KRT33A,
WBP2, TPSG1, MAGEA11, NELFE, SLC22A6, ARF6, ATP5MC2, SIGLEC8, GRINA, VARS1, MARCO, TRAF6, PES1, SLC1A6, CLC, TRIM3, JMJD4, PPP1R14B, PGLS, TUBA1C, HDAC7, ATP6V0C, LIMS1, POLRMT, CHRND,
GABARAPL3, PRICKLE3, VKORC1, NSDHL, ATP4A, HK1, CD177, DRD4, KIAA1217, FAHD2A, TTLL12, SELP, TUBA3C, MORC1, ADH1B, LOC155060, PNKP, EIF2B2, FLOT1, MTCH2, CLEC4M, RELA, INHBC, TGFB1I1, CLPB,
RPL39, ABI3BP, IFNA6, EPN1, PCDHA3, HDLBP, SIGLEC9, LINS1, DOCK5, AOX1, COQ8B, ALDOA, ADGRL4, MAP3K11, CHIA, LRRC8E, HBE1, F2RL2, CRISP1, B4GALT7, KIAA0087, RRP9, MC3R, GRM5, CYP2U1,
UROD, MTCH1, SCAMP4, SLC25A22, OR2B6, CCDC90B, PLAT, MMS19, APEX2, SART1, TLE1, PSG1, METRN, RPL27A, HTR6, B4GALNT1, PWP1, AFDN, POPDC2, ZNF365, GPR135, CALR, ENO2, LRRC3, G3BP1,
YJU2, SLC22A1, EXOC7, TIMM22, ITGA3, BMPER, PDLIM2, GMPPA, CRISP2, TNPO1, ADGRF5, ZNF471, RABIF, CXCL13, PHYHIP, DCHS2, KCNV1, RASGRF1, SOX18, RABEPK, IFRD2, AXIN1, POLL, IFFO1, CNNM2,
LARP1

Low expression (159):
PRPS2, PTPN4, MED4, RRP1B, GGA2, GLUD2, FLOT2, FBXO34, PTPN2, DNAJB14, ACAP2, PPCS, CLDND1, LAMTOR3, SDHC, RALGAPA1, DHX40, MYD88, HMGN1, MYO5C, TGIF2, TCEA1, PPM1B, GSTCD, EMC2,
DLEU2, N4BP2L1, POLR2K, CYB5R4, GPALPP1, ARPC5, ALG6, RNF13, RPA2, PARL, CLINT1, DCP2, MTO1, PIKFYVE, CRYZL1, RAD51C, SLTM, KLHDC3, PDCD10, KDM4A, NELFCD, SNX4, AMT, NDUFB5, CLPX,
TERF1, MFN1, TTC33, DLG3, PEX6, SENP5, PPP1CB, RIDA, RBM39, XPO1, GRK2, RWDD3, RAB11B, ATP5PO, UBE2V2, SENP2, DONSON, PSMA2, SRSF11, ACTL6A, ADNP, ZNF638, ECH1, RAB15, SLC25A20,
TSPYL4, SELENOF, MTHFS, HAT1, DKFZP586I1420, OPA1, ACYP2, SEC62, RB1CC1, DCUN1D1, RABEP1, CDKN1B, SNRNP35, PSMD5, CCNL1, WWP1, PAN2, MYH10, NR4A2, MYCBP, ATP5PF, PAIP1, SMU1, ADORA2A, CEP192,
OFD1, MBTD1, GSTM4, LTN1, PRDX3, SPTBN1, TMEM59, RAB11FIP1, TDP2, KRIT1, PSMA4, RNASEH2B, KLHDC2, ANKRD10, SOD1, E2F8, SUCLA2, EXOSC8, PPIE, RNF122, SYNJ1, NFYB, PSMA3, YTHDF3, CDK13,
SRP9, NR1H3, HMGN3, E2F5, ZNF430, ANKS1A, ENO3, SAP18, RCOR3, SIAH2, MTHFD2, PIK3C2B, CHEK2, PDS5B, UBR2, SPATA2, SLC50A1, SON, B3GNT1, ANKRD17, HACD3, SLC39A4, NDUFV2, NDC1, COQ3,
FMO4, PAAF1, NUP42, RCBTB2, NCOA6, DYRK1A, ITM2B, ITFG1, SUN1

Gene list: AM-38
